# RDES BONE

Organism: Homo sapiens
Source: Enrichr library Cancer Cell Line Encyclopedia
Set type: genes highly expressed in a cancer cell line relative to other lines
Resource: https://portals.broadinstitute.org/ccle/home

Genes (290):
CRABP1, NKAIN1, ABHD6, LOC100130428, SDK1, HOXD11, RAMP2, KDSR, CDH23, SYCP1, DDX25, GDF11, NCKAP1L, TRMT9B, ZNF891, ZNF835, SAMD14, CCDC140, GAS1, XKR4, LOC285441, KCNA2, PPP2R2A, AKAP7, CACNA1H,
SRSF12, TERB1, NPW, TBX5, MSANTD2, POU3F1, GLG1, LOC100130219, FBN3, ZNF300P1, TEX56P, KMT2A, DPYSL4, PREX1, HCG22, LRRC10B, LOC100507206, ADGRG2, PCDH17, PTGER3, OTX2, LYRM9, TMEM132B, TSPEAR, PTPN5,
SLC25A4, L1TD1, AK7, HMCN1, RNF141, PCDH11Y, MEIOB, ZNF704, XG, BCL11B, FLJ38379, ACTN2, TRPM4, KIF25-AS1, ZNF876P, EWSAT1, LOC100506128, HIPK1, XGY2, ADRA1A, LOC286370, PCSK2, BARX1, SSR4P1, AMER2,
EPB41, SPATA6, FREM1, TSNAXIP1, CHST1, ST3GAL3, LMX1A, GPR20, HOXC12, ADRB1, LOC100505978, EPHA4, ZFYVE9, FOXC2, LKAAEAR1, MDFI, KCNN1, LOC100129098, LOC100506870, XK, ALDH1L1, NBPF3, ADGRA1, MIB1, CYP27C1,
SPHKAP, STUM, SLC7A3, KASH5, PRAC2, CUX2, NPTXR, ADRA1D, CACNB2, VWCE, LOC100506731, GFRA2, NPY, ZNF208, GABRD, PKP1, WDR70, ASGR1, DENND2C, TRIL, PNMA3, GNA14, PAX3, NDNF, LOC100506070,
NKX2-2, CCK, NUDT10, GRM2, ANKRD26P3, TCERG1L, SLC24A3, VAX2, LOC100507265, SOX11, NPY1R, TPTE2P6, SOX17, PAX7, CLUL1, NEFH, RP1-177G6.2, OLFM3, HOXD9, ASAP3, TENM1, LOXHD1, LINC01550, LRFN5, CYRIA,
PGLYRP2, PRAC1, ANKRD29, HOXD10, TEKT2, NEXMIF, ENPP3, SLC7A10, LRRC4C, SV2B, GPR173, SYT6, GSTM5, EBF3, LOC100505746, LMF1, SIM2, ARMC12, TSPAN11, HAP1, OTX2-AS1, LOC728052, LOC255480, PHF13, KMO,
SSH1, FLRT1, ZFR2, PENK, LRRC4B, GYG2, ADRB3, LDB2, TLX1, TARBP2, LINC00323, CHAT, RBM11, GAL3ST3, CYP4F22, NELL2, LPAR4, ZNF202, PRPF40B, GRP, RAX, FAM66C, SH3GL3, LOC100506368, OR8D1,
NOS1, ITM2A, GLI1, ODF2L, LOC100129827, MTUS2, HOXC11, HAPLN4, LOC100505797, PRSS35, SOX1, PPP1R1A, FBXO15, POU3F2, ARHGAP17, ZFTA, EFNB1, GOT1L1, KRABD1, ACVR1B, ARX, BTBD17, TSPYL3, ASIC2, GLB1L3,
ZKSCAN2, ZNF135, TAFA5, PEX5L-AS2, B3GAT1, TAF6L, LHX5, BHLHE22, PEG3-AS1, LOC729059, DAB1, DKK2, FZD4, ITIH4, SLC26A10P, SYN1, ACACB, HOXB13, CLVS2, NRDC, AP4B1, WWOX, CACNA1I, HS3ST4, FAM43B,
FAM171A2, CLCA1, KLF3-AS1, GPR21, ITFG2, SOX6, KCNE3, RASL10B, MEX3A, PEG3, LINGO1, CYP2A7, RARRES2, CNMD, DLG2, EMILIN3, FCGRT, LOC284865, HOTAIR, ALX3, APCDD1, SNX32, KCNE4, CAMK1G, DEAF1,
LIPI, HOXD13, PKNOX2, TBL1Y, LOC100128977, MYO1H, FZD8, DCC, CLEC4F, MAPT, STARD13, PHOSPHO1, TUB, PRKCB, CYYR1
